absent transitional stage B cells
Mus musculus, Mouse Genome Informatics, Mammalian Phenotype annotations of single-gene genotypes

absence of immature B cells of an intermediate stage between the pre-B cell stage and the mature naive stage; transitional B cells express surface immunoglobulin, and are subject to the process of B cell selection

Identifier: MP:0008216
Synonyms: absent transitional stage B lymphocyte; absent transitional stage B-cell; absent transitional stage B-lymphocyte
Parent terms: is a decreased transitional stage B cell number

Genes whose perturbation gives this phenotype (1):
- Tnfrsf13c (tumor necrosis factor receptor superfamily, member 13c): Tnfrsf13c<tm1Msc>/Tnfrsf13c<tm1Msc> PMID:15294946
